Organism: Homo sapiens
Source: Harmonizome dataset GO Biological Process Annotations 2023
Set type: biological process
Association: gene-biological process associations from curated gene annotations
Measurement: association by literature curation

Genes (101):
- PCLAF (PCNA clamp associated factor)
- AURKB (aurora kinase B)
- MAP3K4 (mitogen-activated protein kinase kinase kinase 4)
- MFAP4 (microfibril associated protein 4)
- INO80 (INO80 complex ATPase subunit)
- ATF4 (activating transcription factor 4)
- BCL3 (BCL3 transcription coactivator)
- NSMCE3 (NSE3 component of SMC5/6 complex)
- IL12B (interleukin 12B)
- PRIMPOL (primase and DNA directed polymerase)
- YY1 (YY1 transcription factor)
- TAF1 (TATA-box binding protein associated factor 1)
- SPRTN (SprT-like N-terminal domain)
- KDM1A (lysine demethylase 1A)
- EIF2AK4 (eukaryotic translation initiation factor 2 alpha kinase 4)
- TENT4A (terminal nucleotidyltransferase 4A)
- IVL (involucrin)
- BMF (Bcl2 modifying factor)
- XPA (XPA, DNA damage recognition and repair factor)
- FEN1 (flap structure-specific endonuclease 1)
- TP53 (tumor protein p53)
- MSH6 (mutS homolog 6)
- MAP4K3 (mitogen-activated protein kinase kinase kinase kinase 3)
- N4BP1 (NEDD4 binding protein 1)
- SCARA3 (scavenger receptor class A member 3)
- ELANE (elastase, neutrophil expressed)
- TRIM32 (tripartite motif containing 32)
- ERCC3 (ERCC excision repair 3, TFIIH core complex helicase subunit)
- PRKCD (protein kinase C delta)
- MAP2K7 (mitogen-activated protein kinase kinase 7)
- ERCC5 (ERCC excision repair 5, endonuclease)
- AKT1 (AKT serine/threonine kinase 1)
- TNFSF13B (TNF superfamily member 13b)
- USP1 (ubiquitin specific peptidase 1)
- CAT (catalase)
- CCAR2 (cell cycle and apoptosis regulator 2)
- SDE2 (spliceosome associated SDE2)
- DDB1 (damage specific DNA binding protein 1)
- CUL4A (cullin 4A)
- EP300 (EP300 lysine acetyltransferase)
- MYC (MYC proto-oncogene, bHLH transcription factor)
- DCUN1D3 (defective in cullin neddylation 1 domain containing 3)
- PTPRK (protein tyrosine phosphatase receptor type K)
- UBE2A (ubiquitin conjugating enzyme E2 A)
- ERCC8 (ERCC excision repair 8, CSA ubiquitin ligase complex subunit)
- ZRANB3 (zinc finger RANBP2-type containing 3)
- SMPD1 (sphingomyelin phosphodiesterase 1)
- SIRT6 (sirtuin 6)
- MEN1 (menin 1)
- RBX1 (ring-box 1)
- RPL26 (ribosomal protein L26)
- RHNO1 (RAD9-HUS1-RAD1 interacting nuclear orphan 1)
- CUL4B (cullin 4B)
- RELA (RELA proto-oncogene, NF-kB subunit)
- EIF2S1 (eukaryotic translation initiation factor 2 subunit alpha)
- METTL3 (methyltransferase 3, N6-adenosine-methyltransferase complex catalytic subunit)
- IL12A (interleukin 12A)
- GTF2H2 (general transcription factor IIH subunit 2)
- UVSSA (UV stimulated scaffold protein A)
- MSH2 (mutS homolog 2)
- MAPK13 (mitogen-activated protein kinase 13)
- UBE4B (ubiquitination factor E4B)
- POLH (DNA polymerase eta)
- CIRBP (cold inducible RNA binding protein)
- MC1R (melanocortin 1 receptor)
- WRN (WRN RecQ like helicase)
- ZBTB1 (zinc finger and BTB domain containing 1)
- USP47 (ubiquitin specific peptidase 47)
- ERCC4 (ERCC excision repair 4, endonuclease catalytic subunit)
- CREBBP (CREB binding lysine acetyltransferase)
- PARP1 (poly(ADP-ribose) polymerase 1)
- USP28 (ubiquitin specific peptidase 28)
- CASP9 (caspase 9)
- COPS9 (COP9 signalosome subunit 9)
- SDF4 (stromal cell derived factor 4)
- TRIAP1 (TP53 regulated inhibitor of apoptosis 1)
- ATR (ATR checkpoint kinase)
- MAPK8 (mitogen-activated protein kinase 8)
- UBE2B (ubiquitin conjugating enzyme E2 B)
- TP53I13 (tumor protein p53 inducible protein 13)
- SERPINB13 (serpin family B member 13)
- RHBDD1 (rhomboid domain containing 1)
- PCNA (proliferating cell nuclear antigen)
- NEDD4 (NEDD4 E3 ubiquitin protein ligase)
- REV1 (REV1 DNA directed polymerase)
- GPX1 (glutathione peroxidase 1)
- RUVBL2 (RuvB like AAA ATPase 2)
- DHX36 (DEAH-box helicase 36)
- TMEM161A (transmembrane protein 161A)
- DDB2 (damage specific DNA binding protein 2)
- POLD1 (DNA polymerase delta 1, catalytic subunit)
- BRSK1 (BR serine/threonine kinase 1)
- CCND1 (cyclin D1)
- USF1 (upstream transcription factor 1)
- CDC25A (cell division cycle 25A)
- BAK1 (BCL2 antagonist/killer 1)
- AQP1 (aquaporin 1 (Colton blood group))
- NPM1 (nucleophosmin 1)
- EGFR (epidermal growth factor receptor)
- NOC2L (NOC2 like nucleolar associated transcriptional repressor)
- CDKN2D (cyclin dependent kinase inhibitor 2D)

Gene list: response to UV
Any process that results in a change in state or activity of a cell or an organism (in terms of movement, secretion, enzyme production, gene expression, etc.) as a result of an ultraviolet radiation (UV light) stimulus. Ultraviolet radiation is electromagnetic radiation with a wavelength in the range of 10 to 380 nanometers. (Gene Ontology, GO_0009411)
Link: http://amigo.geneontology.org/amigo/term/GO_0009411
